# adenylate cyclase binding

Organism: Xenopus tropicalis
Source: Gene Ontology annotations
Aspect: molecular function
Evidence codes: IBA biological aspect of ancestor; IEA electronic annotation

Binding to an adenylate cyclase.

Genes annotated directly (2):
- akap5 (A-kinase anchor protein 5): enables, IEA
- cap1 (cyclase associated actin cytoskeleton regulatory protein 1): enables, IBA

Identifier: GO:0008179
Synonyms: adenylyl cyclase binding
Parent terms: is a enzyme binding
